Structure: interdigital region between hindlimb digits 3 and 4
Species: Mus musculus
Database: Alliance of Genome Resources curated wild-type expression
Identifier: EMAPA:17482
Parent terms: is a hindlimb interdigital region
Child terms with annotated genes: interdigital region between hindlimb digits 3 and 4 mesenchyme (9)
Aspect: anatomical structure

Genes expressed here (35):
- Dll1 (delta like canonical Notch ligand 1): (TS23, RNA in situ) PMID:21267068
- Tpm1 (tropomyosin 1, alpha): (TS23, RNA in situ) PMID:21267068
- Fap (fibroblast activation protein): (TS23, RNA in situ) PMID:21267068
- Msx2 (msh homeobox 2): (TS20, RNA in situ) PMID:18729207; (TS21, RNA in situ) PMID:18729207
- Fndc3a (fibronectin type III domain containing 3A): (TS23, RNA in situ) PMID:21267068
- Adamts8 (ADAM metallopeptidase with thrombospondin type 1 motif 8): (TS23, RNA in situ) PMID:21267068
- Zeb2 (zinc finger E-box binding homeobox 2): (TS23, RNA in situ) PMID:21267068
- Slc26a7 (solute carrier family 26, member 7): (TS23, RNA in situ) PMID:21267068
- Sned1 (sushi, nidogen and EGF-like domains 1): (TS23, RNA in situ) PMID:21267068
- Dkk1 (dickkopf WNT signaling pathway inhibitor 1): (TS23, RNA in situ) PMID:21267068
- Zfhx3 (zinc finger homeobox 3): (TS23, RNA in situ) PMID:21267068
- Mafb (MAF bZIP transcription factor B): (TS23, RNA in situ) PMID:21267068
- Fstl1 (follistatin-like 1): (TS20, RNA in situ) PMID:15733672
- Tshz1 (teashirt zinc finger family member 1): (TS23, RNA in situ) PMID:21267068
- Klhl5 (kelch-like 5): (TS23, RNA in situ) PMID:21267068
- Ptchd4 (patched domain containing 4): (TS23, RNA in situ) PMID:21267068
- Mmp11 (matrix metallopeptidase 11): (TS22, RNA in situ) PMID:11493527
- Angpt2 (angiopoietin 2): (TS23, RNA in situ) PMID:21267068
- Pcsk6 (proprotein convertase subtilisin/kexin type 6): (TS23, RNA in situ) PMID:21267068
- Cxcl12 (C-X-C motif chemokine ligand 12): (TS23, RNA in situ) PMID:21267068
- Plpp3 (phospholipid phosphatase 3): (TS23, RNA in situ) PMID:21267068
- Slc35g2 (solute carrier family 35, member G2): (TS23, RNA in situ) PMID:21267068
- Slc16a2 (solute carrier family 16 (monocarboxylic acid transporters), member 2): (TS23, RNA in situ) PMID:21267068
- Neo1 (neogenin): (TS23, RNA in situ) PMID:21267068
- Plk2 (polo like kinase 2): (TS23, RNA in situ) PMID:21267068
- Unc13c (unc-13 homolog C): (TS23, RNA in situ) PMID:21267068
- Kif26b (kinesin family member 26B): (TS23, RNA in situ) PMID:21267068
- Thsd7a (thrombospondin, type I, domain containing 7A): (TS23, RNA in situ) PMID:21267068
- Anxa3 (annexin A3): (TS23, RNA in situ) PMID:21267068
- Plcxd2 (phosphatidylinositol-specific phospholipase C, X domain containing 2): (TS23, RNA in situ) PMID:21267068
- Itih5 (inter-alpha-trypsin inhibitor, heavy chain 5): (TS23, RNA in situ) PMID:21267068
- Irx3 (Iroquois related homeobox 3): (TS23, RNA in situ) PMID:21267068
- Trem2 (triggering receptor expressed on myeloid cells 2): (TS23, RNA in situ) PMID:21267068
- Osbpl6 (oxysterol binding protein-like 6): (TS23, RNA in situ) PMID:21267068
- Lpl (lipoprotein lipase): (TS23, RNA in situ) PMID:21267068

Further genes annotated to more specific terms (9):
Galnt9, Lrrtm1, Mical3, Nell2, Osr1, Rgcc, Sgk1, Sostdc1, Stambpl1
